HTB1
Saccharomyces cerevisiae, Enrichr library PPI Hub Proteins

Set type: proteins that physically interact with the named protein or belong to its complex
Resource: http://amp.pharm.mssm.edu/X2K

Genes (245):
ABF1 ABF2 ACT1 ADA2 APE1 ARP4 ARP5 ARP7 ARP8 ARP9 ASG1 BDF1 BDP1 BMH1 BRF1 BRO1 BUD20 BUR6 CAD1 CCL1 CCT7 CDC14 CDC31 CHD1 CHK1
CKA2 CKB1 CRZ1 CSE4 CSM1 DBP8 DIG1 DJP1 DPB4 EAF1 EAF3 EAF5 EPL1 ESA1 ESF1 FBA1 FKH1 FOB1 FPR3 FPR4 GAT1 GCN5 HAT1 HHF1 HHO1
HHT1 HIR1 HIR2 HOS3 HPC2 HSC82 HSP31 HSP78 HSP82 HST1 HTA1 HTA2 HTB2 HTZ1 IES1 IES2 IES3 INO4 INO80 IOC2 IOC3 IOC4 IRR1 ISW1 ISW2
ITC1 IXR1 KAP114 KAR2 LSG1 MCD1 MCM2 MCM3 MCM4 MCM5 MCM6 MCM7 MCX1 MDJ1 MED4 MGT1 MOT1 MSH3 MSN1 NAP1 NCB2 NET1 NGG1 NHP10 NHP6A
NIC96 NOP6 NPL6 NRP1 NTO1 NUF2 NUT1 NUT2 ORC1 ORC2 ORC3 ORC4 ORC5 ORC6 PAB1 PDR1 PDS5 POB3 POL30 POR1 PSH1 RAD16 RAD52 RAF1 RAP1
RCO1 REB1 REP1 RFA2 RFM1 RIK1 RNR3 RPB3 RPD3 RPH1 RPL4B RPL5 RPO31 RPP0 RPS0A RPS3 RPS4A RRN7 RRP5 RRT14 RSC1 RSC2 RSC3 RSC30 RSC4
RSC58 RSC6 RSC8 RSC9 RTT102 RTT106 RVB1 RVB2 SAS3 SBE2 SFH1 SGF29 SIN4 SIR2 SIR3 SKN7 SMC1 SMC2 SMC3 SNF12 SNF5 SNF6 SPC29 SPC42 SPN1
SPT15 SPT16 SPT3 SPT5 SPT6 SRB2 SRB4 SSA1 SSA2 SSB1 SSB2 SSC1 SSE1 SSL1 SSL2 STE12 STH1 STM1 SUA7 SUM1 SUS1 SWC3 SWC4 SWC5 SWI1
SWI3 SWP82 SWR1 SWT21 TAF1 TAF10 TAF11 TAF12 TAF14 TAF2 TAF3 TAF4 TAF5 TAF6 TAF7 TAF8 TAF9 TBF1 TEC1 TEF1 TFA1 TFA2 TFB1 TFB2 TFB3
TFB4 TFC4 TFC7 TFG1 TIF5 TOA1 TOA2 TOF2 TRA1 TRI1 TSR1 UME1 URA2 UTP7 VHR1 VPS1 YAF9 YCS4 YNG2 YTA7
